# absent nasopharynx

Organism: Mus musculus
Source: Mouse Genome Informatics, Mammalian Phenotype annotations of single-gene genotypes

failure to form the section of the pharynx that lies above the soft palate

Genes whose perturbation gives this phenotype (2):
- Otx2 (orthodenticle homeobox 2): Otx2<tm1Sia>/Otx2<+> PMID:7590242
- Nosip (nitric oxide synthase interacting protein): Nosip<Gt(OST138992)Lex>/Nosip<Gt(OST138992)Lex> PMID:25546391

Identifier: MP:0030558
Parent terms: is a abnormal nasopharynx morphology
